# Lice infestation

Organism: Homo sapiens
Source: Enrichr library Jensen DISEASES
Set type: genes associated with a disease
Resource: http://diseases.jensenlab.org/

Genes (16):
- DTX1 (deltex E3 ubiquitin ligase 1)
- PYURF (PIGY upstream open reading frame)
- HOTAIR (HOX transcript antisense RNA)
- TSLIG2 (tRNA splicing ligase complex subunit 2)
- MT-CO1 (mitochondrially encoded cytochrome c oxidase I)
- TRIM33 (tripartite motif containing 33)
- KDR (kinase insert domain receptor)
- BNIP3L (BCL2 interacting protein 3 like)
- XK (X-linked Kx blood group antigen, Kell and VPS13A binding protein)
- CD300E (CD300e molecule)
- ARHGAP18 (Rho GTPase activating protein 18)
- CHIC2 (cysteine rich hydrophobic domain 2)
- ACYP2 (acylphosphatase 2)
- TMEM132D (transmembrane protein 132D)
- AKR1B10 (aldo-keto reductase family 1 member B10)
- GLYATL1 (glycine-N-acyltransferase like 1)
